# regulation of uterine smooth muscle contraction

Organism: Homo sapiens
Source: Harmonizome dataset GO Biological Process Annotations
Set type: biological process
Association: gene-biological process associations from curated gene annotations
Measurement: association by literature curation

Any process that modulates the frequency, rate or extent of uterine smooth muscle contraction. (Gene Ontology, GO_0070472)

Genes (10):
- ADRA2A (adrenoceptor alpha 2A)
- ADRA2B (adrenoceptor alpha 2B)
- ADRA2C (adrenoceptor alpha 2C)
- GPER1 (G protein-coupled estrogen receptor 1)
- LCK (LCK proto-oncogene, Src family tyrosine kinase)
- OXT (oxytocin/neurophysin I prepropeptide)
- OXTR (oxytocin receptor)
- TACR1 (tachykinin receptor 1)
- TACR2 (tachykinin receptor 2)
- TACR3 (tachykinin receptor 3)

Link: http://amigo.geneontology.org/amigo/term/GO:0070472
